Organism: Homo sapiens
Source: Harmonizome dataset GeneSigDB Published Gene Signatures
Set type: PubMedID
Association: gene-PubMedID associations by PubMedID of publication reporting gene signature
Measurement: association by data aggregation

Genes (29):
MTIF2, ITGAX, COL4A4, ALAS1, ATP1A1, PAX3, FAS, IL2RB, CTSA, ADORA2A, DNASE1L1, CHD3, IDS, CD79B, IL6, NCK2, ATXN1, ICAM2, IL4R, ACVRL1, DPYD, ATP2B4, IMPDH1, CD200, NCF4,
GSN, ITGB7, PCCA, ABCB4

Set: 20460173-ImmPortMemoryvsNaive
Study: PMID:20460173
Link: http://genesigdb.org/genesigdb/signaturedetail.jsp?signatureId=20460173-ImmPortMemoryvsNaive
